H357
Homo sapiens, Enrichr library DepMap CRISPR GeneDependency CellLines 2023

Set type: genes whose CRISPR knockout reduces the fitness of a cancer cell line
Resource: https://depmap.org/

Genes (303):
ACHE ADGRE2 ADPRS ADRM1 AGAP9 AKIRIN1 AKR1B15 ALG6 ANKRD31 ANKRD39 ANKRD49 APIP AQP7 AQP8 ARF1 ARHGAP11A ARHGEF7 ARMC10 ATAD5 ATL3 ATP23 ATP5MC1 ATP5PF ATP6V0E1 AURKAIP1
B4GALT2 BLTP2 BRD7 CAMLG CAND1 CAPRIN1 CASC3 CATSPERQ CCDC125 CCDC87 CCL26 CD151 CDC25A CDC42SE1 CDK6 CEACAM6 CELF1 CEP97 CHRAC1 CIAO2A CIRSR CIT CLCC1 CLK2 CNIH4
CNOT9 COG4 COG6 COQ5 CORO6 CPAMD8 CPNE6 CRACD CTC1 CYB561 CYFIP1 DBF4B DCP2 DDN DDX19A DEPDC1 DHRS3 DLGAP5 DMRTC2 DNAJC13 DNM1 DPM2 DPY30 DUXA EDC4
EDF1 EFR3A EGFR EHMT2 EIF3L ENDOG ENO1 EPC2 EPN3 EPOP ERBB2 EXTL2 FBXL6 FBXO11 FBXO22 FBXO43 FERMT3 FLRT1 FOSL1 FOXK1 FOXO3 FPGS GAB4 GLTP GP1BB
GRK2 GSTM3 H2AC7 H2AC8 H2BC3 HAPLN2 HEXIM1 HMGN1 HNRNPD HOXA11 HOXA13 HSP90AB1 ICE2 IGF1R IGSF3 ILK INHBE INS INTS10 IRS2 ITGA3 ITGB1 JADE3 JMJD6 JUNB
KAT2A KATNB1 KCND3 KCNJ9 KIF22 KIFBP KLF16 KLF5 KNTC1 KPNA6 KRT31 KRTAP4-9 KRTAP5-3 LCN6 LLPH LRRC1 LRRC37B LST1 LTB4R LUC7L2 LYSMD1 MAEA MAP3K11 MARCHF9 MARK2
MAST1 MCIDAS MCMBP METTL15 METTL17 METTL5 MEX3A MKRN1 MRGPRX3 MRPL23 MRPL50 MRPL9 MT2A MTRF1 MYB MYRF NACA2 NCKAP1 NDE1 NDUFA2 NDUFA6 NDUFAF3 NDUFS3 NFE2L3 NFKBIE
NIPBL NISCH NKX2-3 NPB NPM3 NSMCE1 NSMCE4A NUDT17 NUDT22 NUP35 OR10A4 OR4C46 OR4K1 OTUB1 PCCB PDCD5 PDCL PDK2 PEF1 PEX1 PHF12 PIGS PIK3CA POC1A POLD4
PPP1CC PPP1R15A PPP2R2A PRDM10 PRDX2 PSRC1 PTK2 PYGM RAB10 RANBP1 RAPGEFL1 RASGRP2 RBM10 RBM5 RCOR1 REC8 RELA REM1 RHOD RHOF RICTOR RIN1 RMND5A RNF123 RNF168
RNF181 RNF31 RNF40 RPS6KA3 RRAGA RRAGC RRAS RRAS2 RTN3 SACK1H SCNM1 SCYL1 SELENOH SETDB1 SHC1 SINHCAF SLC25A41 SLC25A5 SLC2A1 SLC35B2 SLC39A10 SLC3A2 SLC4A1AP SNAI2 SNAP29
SOCS3 SPAG5 SPATA31A7 SPICE1 SPTSSA SSBP3 STAMBP STH STN1 STT3A SULT1A1 TACC3 TADA2A TBC1D10C TBX1 TGFBRAP1 TGOLN2 TIE1 TIPARP TLN1 TNPO1 TP63 TPRKB TRAF2 TRIM61
TSEN34 TTC9C TUBB4B TYRO3 UBALD2 UBE2H UBE2S UBE2Z UQCC3 UQCRQ USP18 VMA21 VPS4B WAC WDR26 WDR48 WDR73 XAGE3 XXYLT1 YAP1 YPEL1 YPEL3 ZBTB12 ZFP36L2 ZFP57
ZMYND8 ZNRD2 ZYG11B
